# hypersensitivity reaction type iii disease

Organism: Homo sapiens
Source: Harmonizome dataset DISEASES Text-mining Gene-Disease Association Evidence Scores
Set type: disease
Association: gene-disease associations from automated text-mining of biomedical literature
Measurement: association by text-mining

Genes (123):
- CD79A (CD79a molecule)
- C5AR1 (complement C5a receptor 1)
- ALB (albumin)
- C4A (complement C4A (Chido/Rodgers blood group))
- CR1 (complement C3b/C4b receptor 1 (Knops blood group))
- C3 (complement C3)
- FCGR2B (Fc gamma receptor IIb)
- SELP (selectin P)
- SELL (selectin L)
- MPO (myeloperoxidase)
- POLR3D (RNA polymerase III subunit D)
- ICAM1 (intercellular adhesion molecule 1)
- KNG1 (kininogen 1)
- HNMT (histamine N-methyltransferase)
- TNF (tumor necrosis factor)
- FCGR1A (Fc gamma receptor Ia)
- LAT (linker for activation of T cells)
- CFP (complement factor properdin)
- PGAP3 (post-GPI attachment to proteins phospholipase 3)
- PLA2G1B (phospholipase A2 group IB)
- HSP90AA1 (heat shock protein 90 alpha family class A member 1)
- PRTN3 (proteinase 3)
- FCGR2A (Fc gamma receptor IIa)
- TRIAP1 (TP53 regulated inhibitor of apoptosis 1)
- MEFV (MEFV innate immunity regulator, pyrin)
- SELPLG (selectin P ligand)
- CD46 (CD46 molecule)
- RASGRP2 (RAS guanyl releasing protein 2)
- CD1E (CD1e molecule)
- PCLAF (PCNA clamp associated factor)
- C1S (complement C1s)
- SELE (selectin E)
- LYVE1 (lymphatic vessel endothelial hyaluronan receptor 1)
- SYK (spleen associated tyrosine kinase)
- SERPING1 (serpin family G member 1)
- RDH11 (retinol dehydrogenase 11)
- FCGR3A (Fc gamma receptor IIIa)
- C1R (complement C1r)
- RBSN (rabenosyn, RAB effector)
- PNN (pinin, desmosome associated protein)
- FTH1 (ferritin heavy chain 1)
- VAV1 (vav guanine nucleotide exchange factor 1)
- IGHV3-9 (immunoglobulin heavy variable 3-9)
- LYZ (lysozyme)
- GUSB (glucuronidase beta)
- SOD2 (superoxide dismutase 2)
- NLRP7 (NLR family pyrin domain containing 7)
- CD55 (CD55 molecule (Cromer blood group))
- CTSD (cathepsin D)
- FTL (ferritin light chain)
- AANAT (aralkylamine N-acetyltransferase)
- RASGRP1 (RAS guanyl releasing protein 1)
- CRP (C-reactive protein)
- ATR (ATR checkpoint kinase)
- ALOX5 (arachidonate 5-lipoxygenase)
- BLNK (B cell linker)
- PIGN (phosphatidylinositol glycan anchor biosynthesis class N)
- IL6 (interleukin 6)
- DPAGT1 (dolichyl-phosphate N-acetylglucosaminephosphotransferase 1)
- ITGB2 (integrin subunit beta 2)
- LRP2 (LDL receptor related protein 2)
- CCL5 (C-C motif chemokine ligand 5)
- CFB (complement factor B)
- PTGIR (prostaglandin I2 receptor)
- CD4 (CD4 molecule)
- SCGB1A1 (secretoglobin family 1A member 1)
- CTSE (cathepsin E)
- MASP1 (MBL associated serine protease 1)
- CAT (catalase)
- CFAP74 (cilia and flagella associated protein 74)
- LMAN1 (lectin, mannose binding 1)
- ELANE (elastase, neutrophil expressed)
- VCAM1 (vascular cell adhesion molecule 1)
- TINF2 (TERF1 interacting nuclear factor 2)
- GNS (glucosamine (N-acetyl)-6-sulfatase)
- PLA2R1 (phospholipase A2 receptor 1)
- C2 (complement C2)
- HLA-DRB5 (major histocompatibility complex, class II, DR beta 5)
- LYN (LYN proto-oncogene, Src family tyrosine kinase)
- ACRV1 (acrosomal vesicle protein 1)
- FCGR3B (Fc gamma receptor IIIb)
- HLA-DRB4 (major histocompatibility complex, class II, DR beta 4)
- ESCO2 (establishment of sister chromatid cohesion N-acetyltransferase 2)
- OAT (ornithine aminotransferase)
- KRT83 (keratin 83)
- PLG (plasminogen)
- LGALS9 (galectin 9)
- GPR176 (G protein-coupled receptor 176)
- ACE (angiotensin I converting enzyme)
- HCK (HCK proto-oncogene, Src family tyrosine kinase)
- FGR (FGR proto-oncogene, Src family tyrosine kinase)
- IL4 (interleukin 4)
- LGALS3BP (galectin 3 binding protein)
- CFHR1 (complement factor H related 1)
- ICAM2 (intercellular adhesion molecule 2)
- TLR7 (toll like receptor 7)
- CR2 (complement C3d receptor 2)
- IL1RN (interleukin 1 receptor antagonist)
- CD48 (CD48 molecule)
- FN1 (fibronectin 1)
- MVK (mevalonate kinase)
- CYP21A2 (cytochrome P450 family 21 subfamily A member 2)
- CXCL16 (C-X-C motif chemokine ligand 16)
- FGFR4 (fibroblast growth factor receptor 4)
- ICAM3 (intercellular adhesion molecule 3)
- MBL2 (mannose binding lectin 2)
- SAA2 (serum amyloid A2)
- CX3CL1 (C-X3-C motif chemokine ligand 1)
- ILK (integrin linked kinase)
- IGFBP3 (insulin like growth factor binding protein 3)
- ITGAL (integrin subunit alpha L)
- CNOT2 (CCR4-NOT transcription complex subunit 2)
- PIK3CG (phosphatidylinositol-4,5-bisphosphate 3-kinase catalytic subunit gamma)
- CCL7 (C-C motif chemokine ligand 7)
- F3 (coagulation factor III, tissue factor)
- NDUFS3 (NADH:ubiquinone oxidoreductase core subunit S3)
- EPHA4 (EPH receptor A4)
- RPS19 (ribosomal protein S19)
- EDNRA (endothelin receptor type A)
- MC1R (melanocortin 1 receptor)
- PRSS1 (serine protease 1)
- CCR1 (C-C motif chemokine receptor 1)
- EPX (eosinophil peroxidase)
